orofacial cleft 15
Homo sapiens, Alliance of Genome Resources disease annotations

An orofacial cleft that has material basis in mutation in the DLX4 gene on chromosome 17q21.

Identifier: DOID:0080408
Synonyms: DLX4-RELATED CONDITION; OFC15
Parent terms: is a orofacial cleft
Evidence codes: IAGP association of genotype and phenotype

Associated genes (1):
- DLX4 (distal-less homeobox 4): implicated, IAGP
